Relations of Homo sapiens NTPCR in curated interaction databases, through Pathway Commons

NTPCR interacts with AATK (IntAct/BioGRID) [PMID 35384245]; AIFM1 (IntAct/BioGRID) [PMID 29568061]; ALK (IntAct/BioGRID) [PMID 35384245]; AMBRA1 (BioGRID) [PMID 30166453]; ANKRD55 (BioGRID) [PMID 31620119]; ARAF (BioGRID) [PMID 29777862]; ASXL1 (BioGRID) [PMID 36180891]; ATG9A (BioGRID) [PMID 34369648]; AUH (BioGRID) [PMID 32877691]; BRD4 (BioGRID) [PMID 31239290]; CCNF (BioGRID) [PMID 33729478, 36114006]; CDC42 (BioGRID) [PMID 31871319]; CDK18 (IntAct) [PMID 23602568]; CDK20 (IntAct/BioGRID) [PMID 23602568]; CFTR (IntAct/BioGRID) [PMID 26618866, 36012204]; CLEC4D (BioGRID) [PMID 34709727]; CLEC4E (BioGRID) [PMID 34709727]; COL1A1 (BioGRID) [PMID 24981860]; COL1A2 (BioGRID) [PMID 24981860]; CTSL (BioGRID) [PMID 34709727]; CUL3 (IntAct/BioGRID) [PMID 21145461, 35563538]; DDRGK1 (BioGRID) [PMID 32807901]; DLST (IntAct/BioGRID) [PMID 29128334]; DPP4 (BioGRID) [PMID 34709727]; DUSP16 (IntAct/BioGRID) [PMID 28330616].
NTPCR interacts with DYRK1A (BioGRID) [PMID 30773093]; EEF1AKMT3 (BioGRID) [PMID 23349634]; EFTUD2 (BioGRID) [PMID 28515276]; EGFR (IntAct/BioGRID) [PMID 24797263, 35384245]; EGLN3 (BioGRID) [PMID 26972000]; EPHA4 (IntAct/BioGRID) [PMID 35384245]; EPHA5 (IntAct/BioGRID) [PMID 35384245]; EPHA7 (IntAct/BioGRID) [PMID 35384245]; EPHA8 (IntAct/BioGRID) [PMID 35384245]; EPHB2 (IntAct/BioGRID) [PMID 35384245]; EPHB6 (IntAct/BioGRID) [PMID 35384245]; ERBB2 (IntAct/BioGRID) [PMID 35384245]; ESR1 (IntAct/BioGRID) [PMID 31527615]; ESR2 (BioGRID) [PMID 29509190]; FBXO7 (BioGRID) [PMID 27503909]; FGFR1 (IntAct/BioGRID) [PMID 35384245]; FGFR2 (IntAct/BioGRID) [PMID 35384245]; FGFR4 (IntAct/BioGRID) [PMID 35384245]; FLT4 (IntAct/BioGRID) [PMID 35384245]; FN1 (BioGRID) [PMID 19738201]; FOXA1 (BioGRID) [PMID 30572598]; FOXO1 (BioGRID) [PMID 24981860]; FURIN (BioGRID) [PMID 34709727]; GPR45 (BioGRID) [PMID 33961781]; HECW2 (BioGRID) [PMID 24163370].
NTPCR interacts with HIF1A (BioGRID) [PMID 27320910]; IFITM1 (BioGRID) [PMID 34709727]; IFITM3 (BioGRID) [PMID 34709727]; IFT140 (IntAct/BioGRID) [PMID 27173435]; IGF1R (IntAct/BioGRID) [PMID 35384245]; IGLC1 (BioGRID) [PMID 24981860]; IKBKG (IntAct/BioGRID) [PMID 30561431]; INS (BioGRID) [PMID 32457219]; INSR (IntAct/BioGRID) [PMID 35384245]; ISLR (BioGRID) [PMID 33961781]; ITGA4 (BioGRID) [PMID 22623428]; LRRK2 (IntAct/BioGRID) [PMID 24725412, 31046837]; MAD2L2 (IntAct/BioGRID) [PMID 29656893, 30154076]; MAP1B (BioGRID) [PMID 35777956]; MAPK6 (IntAct/BioGRID) [PMID 26972000]; MEPCE (BioGRID) [PMID 17643375]; MERTK (IntAct/BioGRID) [PMID 35384245]; MET (IntAct/BioGRID) [PMID 35384245]; MOSPD2 (IntAct) [PMID 29858488]; MYC (BioGRID) [PMID 35013218]; MYCN (BioGRID) [PMID 35013218]; NBEAL2 (IntAct) [PMID 29187380]; NR3C1 (BioGRID) [PMID 31182584]; NTRK1 (IntAct/BioGRID) [PMID 35384245]; NTRK3 (IntAct/BioGRID) [PMID 35384245].
NTPCR interacts with NUP35 (BioGRID) [PMID 32344865]; NUP58 (IntAct/BioGRID) [PMID 26496610]; OTUB1 (IntAct) [PMID 26752685]; PAX3 (IntAct/BioGRID) [PMID 24981860]; PDGFRB (IntAct/BioGRID) [PMID 35384245]; PGRMC1 (BioGRID) [PMID 31067491]; PHB1 (BioGRID) [PMID 27025967]; PLEKHA4 (BioGRID) [PMID 31091453]; PPEF1 (IntAct/BioGRID) [PMID 28330616]; PPM1D (IntAct/BioGRID) [PMID 28330616]; PRKN (BioGRID) [PMID 24244333, 32929329, 35256949]; PTPN23 (IntAct/BioGRID) [PMID 28330616]; RAMP3 (BioGRID) [PMID 33961781]; RECQL4 (BioGRID) [PMID 29229926]; RIPK4 (IntAct/BioGRID) [PMID 26972000]; RNF113A (BioGRID) [PMID 35819319]; ROS1 (IntAct/BioGRID) [PMID 35384245]; RPA1 (BioGRID) [PMID 24332808]; RPA2 (BioGRID) [PMID 24332808]; RPA3 (BioGRID) [PMID 24332808]; RUFY1 (BioGRID) [PMID 36282215]; RUVBL1 (BioGRID) [PMID 17643375]; RUVBL2 (BioGRID) [PMID 17643375]; RYBP (IntAct) [PMID 34316702]; SLC16A11 (IntAct) [PMID 28666119].
NTPCR interacts with SLC38A1 (IntAct) [PMID 25561175]; SMARCB1 (IntAct) [PMID 30108113]; SPRTN (BioGRID) [PMID 33567341]; SSX2IP (IntAct/BioGRID) [PMID 26638075]; STAMBP (IntAct/BioGRID) [PMID 21988832]; STIP1 (BioGRID) [PMID 33239621]; STK38L (IntAct) [PMID 30108113]; TAF1 (BioGRID) [PMID 31753913]; TANK (IntAct/BioGRID) [PMID 30561431]; TFDP1 (IntAct/BioGRID) [PMID 27705803]; TGOLN2 (IntAct/BioGRID) [PMID 29568061]; TMPRSS2 (BioGRID) [PMID 34709727]; TNIP2 (BioGRID) [PMID 27609421]; TOP3B (BioGRID) [PMID 34709727]; TPTE (IntAct/BioGRID) [PMID 28330616]; TRIM28 (BioGRID) [PMID 29955894]; TRIM67 (BioGRID) [PMID 36215168]; TRMT1L (BioGRID) [PMID 26344197]; TUBA1A (IntAct/BioGRID) [PMID 29568061]; TUBG1 (IntAct/BioGRID) [PMID 29568061]; TYRO3 (IntAct/BioGRID) [PMID 35384245]; UFL1 (BioGRID) [PMID 32807901]; VCAM1 (IntAct/BioGRID) [PMID 19738201, 22623428]; VWA8 (BioGRID) [PMID 32877691]; WDFY1 (BioGRID) [PMID 35831314].
NTPCR interacts with WDR19 (IntAct/BioGRID) [PMID 27173435]; WDR35 (IntAct/BioGRID) [PMID 27173435]; WWOX (BioGRID) [PMID 30619736]; ZBTB38 (BioGRID) [PMID 29490077]; ZNF24 (IntAct) [PMID 20195357]; ZNF746 (BioGRID) [PMID 25315684]; ZRANB1 (BioGRID) [PMID 35944360].